positive regulation of mitotic DNA damage checkpoint (GO:1904291)
Homo sapiens, miEAA, GO Annotations indirect mature

microRNAs (11):
hsa-miR-6752-3p, hsa-miR-210-5p, hsa-miR-324-3p, hsa-miR-6807-5p, hsa-miR-1913, hsa-miR-7976, hsa-miR-874-3p, hsa-miR-4749-3p, hsa-miR-3173-5p, hsa-miR-146b-3p, hsa-miR-6799-3p
